Organism: Escherichia coli K-12
Source: Gene Ontology annotations
Aspect: molecular function
Evidence codes: IDA direct assay

Genes annotated directly (2):
- cspB (cold shock-like protein CspB): enables, IDA PMID:10476034
- topB (DNA topoisomerase III): enables, IDA PMID:7559540

GO term: sequence-specific single stranded DNA binding
Binding to single-stranded DNA of a specific nucleotide composition.
Identifier: GO:0098847
Parent terms: is a single-stranded DNA binding; is a sequence-specific DNA binding
